Pseudorabies
Homo sapiens, DisGeNET, all sources

UMLS: C0033839
Class: Disease or Syndrome

Score below 0.1, mostly text-mined (49):
ACKR1 NECTIN1 IFNB1 CALCA CAT CTBS CYP1A2 CYP2C9 CYP2D6 CYP3A4 DUT EGF FOS IL1A IL1B IL2 KLRD1 ENPP1 PSMD10 PVR NECTIN2 S100A10 SST STAT3 PPP1R11
THBS1 TNF TPI1 USH2A DNALI1 EOMES IFITM1 TNFRSF14 SOCS3 CH25H GSTO1 PCYT1B GOSR1 ISG15 BCLAF1 BCL2L10 BCAP31 FASTK TMED5 EXOSC3 IL27 COL6A4P1 MYMX H3P24
